Organism: Xenopus tropicalis
Source: Alliance of Genome Resources disease annotations
Evidence codes: IEA electronic annotation

Associated genes (133):
- abca4 (ATP binding cassette subfamily A member 4): implicated via orthology, IEA based on ABCA4 (Hsa)
- acsl3 (acyl-CoA synthetase long chain family member 3): marker via orthology, IEA based on Acsl3 (Rno)
- acvr1c (activin A receptor type 1C): marker via orthology, IEA based on Acvr1c (Rno)
- asns (asparagine synthetase (glutamine-hydrolyzing)): marker via orthology, IEA based on Asns (Rno)
- bard1 (BRCA1 associated RING domain 1): marker via orthology, IEA based on Bard1 (Rno)
- bax (BCL2-associated X protein): marker via orthology, IEA based on Bax (Rno)
- bcl2 (B-cell CLL/lymphoma 2): marker via orthology, IEA based on Bcl2 (Rno) | implicated via orthology, IEA based on BCL2 (Hsa)
- bdnf (brain-derived neurotrophic factor): implicated via orthology, IEA based on Bdnf (Rno)
- c2 (complement C2): marker via orthology, IEA based on Cfb (Rno)
- c3 (complement C3): marker via orthology, IEA based on C3 (Rno)
- card9 (caspase recruitment domain family member 9): marker via orthology, IEA based on Card9 (Rno)
- cdkn1a (cyclin-dependent kinase inhibitor 1A): marker via orthology, IEA based on Cdkn1a (Rno)
- cep290 (centrosomal protein 290): implicated via orthology, IEA based on cep290 (Dre)
- cfh (complement factor H): marker via orthology, IEA based on Cfh (Rno)
- cfhr5 (complement factor H related 5): marker via orthology, IEA based on Cfh (Rno)
- clu (clusterin): marker via orthology, IEA based on Clu (Rno)
- col2a1 (collagen, type II, alpha 1): implicated via orthology, IEA based on COL2A1 (Hsa)
- crh (corticotropin releasing hormone): marker via orthology, IEA based on Crh (Rno)
- crh.2 (corticotropin releasing hormone gene 2): marker via orthology, IEA based on Crh (Rno)
- crx (cone-rod homeobox): implicated via orthology, IEA based on CRX (Hsa), oc (Dme)
- cryga (crystallin gamma a gene 1): implicated via orthology, IEA based on Crygc (Rno)
- cryga.4 (crystallin gamma a gene 4): implicated via orthology, IEA based on Crygc (Rno)
- cryga.6 (crystallin gamma a gene 6): implicated via orthology, IEA based on Crygc (Rno)
- cryga.7 (crystallin gamma a gene 7): implicated via orthology, IEA based on Crygc (Rno)
- crygbl.2 (crystallin gamma B like gene 2): implicated via orthology, IEA based on Crygc (Rno)
- crygdl (crystallin gamma D like gene 1): implicated via orthology, IEA based on Crygc (Rno)
- crygdl.12 (crystallin gamma D like gene 12): implicated via orthology, IEA based on Crygc (Rno)
- crygdl.13 (crystallin gamma D like gene 13): implicated via orthology, IEA based on Crygc (Rno)
- crygdl.14 (crystallin gamma D like gene 14): implicated via orthology, IEA based on Crygc (Rno)
- crygdl.15 (crystallin gamma D like gene 15): implicated via orthology, IEA based on Crygc (Rno)
- crygdl.16 (crystallin gamma D like gene 16): implicated via orthology, IEA based on Crygc (Rno)
- crygdl.24 (crystallin gamma D like gene 24): implicated via orthology, IEA based on Crygc (Rno)
- crygdl.25 (crystallin gamma D like gene 25): implicated via orthology, IEA based on Crygc (Rno)
- crygdl.27 (crystallin gamma D like gene 27): implicated via orthology, IEA based on Crygc (Rno)
- crygdl.28 (crystallin gamma D like gene 28): implicated via orthology, IEA based on Crygc (Rno)
- crygdl.31 (crystallin gamma D like gene 31): implicated via orthology, IEA based on Crygc (Rno)
- crygdl.33 (crystallin gamma D like gene 33): implicated via orthology, IEA based on Crygc (Rno)
- crygdl.34 (crystallin gamma D like gene 34): implicated via orthology, IEA based on Crygc (Rno)
- crygdl.37 (crystallin gamma D like gene 37): implicated via orthology, IEA based on Crygc (Rno)
- crygdl.40 (crystallin gamma D like gene 40): implicated via orthology, IEA based on Crygc (Rno)
- crygdl.44 (crystallin gamma D like gene 44): implicated via orthology, IEA based on Crygc (Rno)
- crygdl.48 (crystallin gamma D like gene 48): implicated via orthology, IEA based on Crygc (Rno)
- crygdl.5 (crystallin gamma D like gene 5): implicated via orthology, IEA based on Crygc (Rno)
- crygdl.6 (crystallin gamma D like gene 6): implicated via orthology, IEA based on Crygc (Rno)
- crygdl.7 (crystallin gamma D like gene 7): implicated via orthology, IEA based on Crygc (Rno)
- crygdl.9 (crystallin gamma D like gene 9): implicated via orthology, IEA based on Crygc (Rno)
- crygdl2.2 (crystallin gamma D like 2 gene 2): implicated via orthology, IEA based on Crygc (Rno)
- cs (citrate synthase): implicated via orthology, IEA based on Cs1 (Dme)
- dctn2 (dynactin subunit 2): implicated via orthology, IEA based on DCTN2-p50 (Dme)
- fcrla (high affinity immunoglobulin gamma Fc receptor I): marker via orthology, IEA based on Fcgr1a (Rno)
- fcrlb (Fc receptor like B): marker via orthology, IEA based on Fcgr1a (Rno)
- fscn2: implicated via orthology, IEA based on Fscn2 (Mmu)
- gpx4 (glutathione peroxidase 4): marker via orthology, IEA based on Gpx4 (Rno)
- hdac4 (histone deacetylase 4): implicated via orthology, IEA based on HDAC4 (Hsa)
- hgf (hepatocyte growth factor): implicated via orthology, IEA based on HGF (Hsa)
- ift122 (intraflagellar transport 122): implicated via orthology, IEA based on ift122 (Dre)
- ift172 (intraflagellar transport 172): implicated via orthology, IEA based on Ift172 (Mmu)
- inhba (inhibin subunit beta A): marker via orthology, IEA based on Inhba (Rno)
- kcnh8 (potassium channel, voltage gated eag related subfamily H, member 8): marker via orthology, IEA based on Kcnh8 (Rno)
- kcnj10 (potassium inwardly rectifying channel subfamily J member 10): marker via orthology, IEA based on Kcnj10 (Rno)
- lck (LCK proto-oncogene, Src family tyrosine kinase): marker via orthology, IEA based on Lck (Rno)
- LOC100488970 (Fc receptor-like protein 5): marker via orthology, IEA based on Fcgr1a (Rno)
- LOC100490478 (gamma-crystallin-4): implicated via orthology, IEA based on Crygc (Rno)
- LOC100490516 (uncharacterized LOC100490516): marker via orthology, IEA based on Fcgr1a (Rno)
- LOC100490647 (gamma-crystallin-4): implicated via orthology, IEA based on Crygc (Rno)
- LOC100490686 (Fc receptor-like protein 4): marker via orthology, IEA based on Fcgr1a (Rno)
- LOC100490813 (gamma-crystallin-4): implicated via orthology, IEA based on Crygc (Rno)
- LOC100490987 (gamma-crystallin-4): implicated via orthology, IEA based on Crygc (Rno)
- LOC100491968 (complement C3): marker via orthology, IEA based on C3 (Rno)
- LOC100492134 (complement C3): marker via orthology, IEA based on C3 (Rno)
- LOC100492272 (gamma-crystallin-4-like): implicated via orthology, IEA based on Crygc (Rno)
- LOC100492966 (A.superbus venom factor 1): marker via orthology, IEA based on C3 (Rno)
- LOC100493237 (Fc receptor-like protein 3): marker via orthology, IEA based on Fcgr1a (Rno)
- LOC100494132 (Fc receptor-like protein 6): marker via orthology, IEA based on Fcgr1a (Rno)
- LOC100494460 (Fc receptor-like protein 2): marker via orthology, IEA based on Fcgr1a (Rno)
- LOC100497762 (complement C3): marker via orthology, IEA based on C3 (Rno)
- LOC100497914 (complement C3): marker via orthology, IEA based on C3 (Rno)
- LOC101731166 (gamma-crystallin-4): implicated via orthology, IEA based on Crygc (Rno)
- LOC101731459 (gamma-crystallin-4): implicated via orthology, IEA based on Crygc (Rno)
- LOC101731560 (gamma-crystallin-4): implicated via orthology, IEA based on Crygc (Rno)
- LOC101731848 (gamma-crystallin-4): implicated via orthology, IEA based on Crygc (Rno)
- LOC101732815 (Fc receptor-like protein 5): marker via orthology, IEA based on Fcgr1a (Rno)
- LOC101734099 (complement C3): marker via orthology, IEA based on C3 (Rno)
- LOC105948225 (Fc receptor-like protein 5): marker via orthology, IEA based on Fcgr1a (Rno)
- LOC108644466 (gamma-crystallin-4): implicated via orthology, IEA based on Crygc (Rno)
- LOC108646250 (complement C3): marker via orthology, IEA based on C3 (Rno)
- LOC116406455 (gamma-crystallin-1-like): implicated via orthology, IEA based on Crygc (Rno)
- LOC116406474 (gamma-crystallin-1-like): implicated via orthology, IEA based on Crygc (Rno)
- LOC116406732 (high affinity immunoglobulin gamma Fc receptor I-like): marker via orthology, IEA based on Fcgr1a (Rno)
- LOC116406853 (Fc receptor-like protein 5): marker via orthology, IEA based on Fcgr1a (Rno)
- LOC116406858 (high affinity immunoglobulin gamma Fc receptor I-like): marker via orthology, IEA based on Fcgr1a (Rno)
- LOC116406860 (Fc receptor-like protein 3): marker via orthology, IEA based on Fcgr1a (Rno)
- LOC116412008 (gamma-crystallin-1-like): implicated via orthology, IEA based on Crygc (Rno)
- LOC116412112 (gamma-crystallin-1-like): implicated via orthology, IEA based on Crygc (Rno)
- LOC116412119 (gamma-crystallin-1-like): implicated via orthology, IEA based on Crygc (Rno)
- mertk (MER proto-oncogene, tyrosine kinase): implicated via orthology, IEA based on Mertk (Rno)
- ndufaf6 (NADH:ubiquinone oxidoreductase complex assembly factor 6): implicated via orthology, IEA based on sicily (Dme)
- nos3 (nitric oxide synthase 3): implicated via orthology, IEA based on Nos3 (Rno)
- ofd1 (oral-facial-digital syndrome 1): marker via orthology, IEA based on Ofd1 (Rno)
- opn4 (opsin 4): implicated via orthology, IEA based on ninaE (Dme)
- opn4b (melanopsin B): implicated via orthology, IEA based on ninaE (Dme)
- otx1 (orthodenticle homeobox 1): implicated via orthology, IEA based on oc (Dme)
- otx2 (orthodenticle homeobox 2): implicated via orthology, IEA based on oc (Dme)
- park7 (parkinson protein 7): implicated via orthology, IEA based on park7 (Dre)
- pde6b (phosphodiesterase 6B): implicated via orthology, IEA based on Pde6b (Mmu)
- pde6c (phosphodiesterase 6C): implicated via orthology, IEA based on pde6c (Dre)
- pdha1 (pyruvate dehydrogenase E1 alpha 1 subunit): implicated via orthology, IEA based on Pdha1 (Dme)
- phlda1 (pleckstrin homology-like domain, family A, member 1): marker via orthology, IEA based on Phlda1 (Rno)
- pkd2 (polycystin 2, transient receptor potential cation channel): implicated via orthology, IEA based on PKD2 (Hsa)
- plcb4 (phospholipase C beta 4): implicated via orthology, IEA based on norpA (Dme)
- prnp (prion protein): marker via orthology, IEA based on Prnp (Rno)
- prom1 (prominin 1): implicated via orthology, IEA based on prom (Dme)
- prph2l (peripherin 2 like): implicated via orthology, IEA based on PRPH2 (Hsa)
- ptgds (prostaglandin D2 synthase): implicated via orthology, IEA based on Lcn2 (Rno)
- ptprc (protein tyrosine phosphatase, receptor type C): marker via orthology, IEA based on Ptprc (Rno)
- rab41 (RAB41, member RAS oncogene family): implicated via orthology, IEA based on Rab6 (Dme)
- rab6a (RAB6A, member RAS oncogene family): implicated via orthology, IEA based on Rab6 (Dme)
- rab6b (RAB6B, member RAS oncogene family): implicated via orthology, IEA based on Rab6 (Dme)
- rd3: implicated via orthology, IEA based on RD3 (Hsa)
- saxo6 (stabilizer of axonemal microtubules 6): implicated via orthology, IEA based on Saxo6 (Mmu)
- sco1 (synthesis of cytochrome C oxidase 1): implicated via orthology, IEA based on Scox (Dme)
- serpinf1 (serpin peptidase inhibitor, clade F (alpha-2 antiplasmin, pigment epithelium derived factor), member 1): implicated via orthology, IEA based on SERPINF1 (Hsa)
- sh3rf1 (SH3 domain containing ring finger 1): marker via orthology, IEA based on Sh3rf1 (Rno)
- sox2 (SRY-box 2): marker via orthology, IEA based on Sox2 (Rno)
- tbx5 (T-box 5): marker via orthology, IEA based on Tbx5 (Rno)
- tfpi2 (tissue factor pathway inhibitor 2): implicated via orthology, IEA based on TFPI2 (Hsa)
- vcan (versican): implicated via orthology, IEA based on VCAN (Hsa)
- vdac1 (voltage-dependent anion channel 1): implicated via orthology, IEA based on porin (Dme)
- vdac2 (voltage-dependent anion channel 2): implicated via orthology, IEA based on porin (Dme)
- vdac3 (voltage-dependent anion channel 3): implicated via orthology, IEA based on porin (Dme)
- vdr (vitamin D receptor): marker via orthology, IEA based on Vdr (Rno)
- XB5960289 (provisional ortholog of Fc receptor like 4): marker via orthology, IEA based on Fcgr1a (Rno)
- XB5991177 (provisional ortholog of Fc receptor like 5): marker via orthology, IEA based on Fcgr1a (Rno)

Further genes annotated to more specific terms (261):
abhd12 aco2 adam9 adgrv1 adipor1 agbl5 agtpbp1 ahi1 ahr aifm1 alms1 alpk1 anxa5 apcs.2 apcs.3 apob apoe apoh arhgef18 arl2bp arl3 arsg bad bbs2 bcan
best1 bmp4 c1qtnf5 c9 ca4.2 cacna1f cacna2d4 cacng3 cat cat.2 cat.3 cc2d2a ccdc66 ccr2 cd36 cd36l cdh23 cdh3 cdhr1 cdkn1b cerkl cfap20 cfap410 cfap418 cfb
cfi chm chst6 cib2 clcc1 clec3b cln3 clrn1 cnga1 cngb1 cnnm4 cntf crb1 crb2 crp.1 crp.2 cryab cryba1 cst8 ctnna1 cwc27 cyp4v2 cyp4v2.2 dhdds dhx38
edn1 efemp1 eln1 elovl4 epg5 epo ercc2 ercc6 espn esr1 exosc2 fam161a fas fbln5 fbn2 fdxr fgf2 fgfr2 flvcr1 fsd1l gnat2 grin2b gsr gstm1 gstt1
gucy2d hars1 hars2 hgsnat hif1a hk1 hkdc1l hmcn1 hspa8 htra1 htra4 idh3a idh3b idh3g ift140 ift27 ift43 igf1 igf1r igfbp2 il6 impdh1 impg1 impg2 iqcb1
itm2b kcnj13 kdr kdrl kif3b kiz kl klc4 klhl7 LOC100485927 LOC100488960 LOC100490385 LOC100493599 LOC100497496 LOC100497957 LOC100498318 LOC101730710 LOC108648138 LOC116406627 LOC116409447 loxl1 lrat mak mapkapk3 med12
mfrp mfsd8 mmp2 mmp9.2 mthfr myo7a nek2 nfe2l2 ngf nphp1 nphp4 nphp4.2 nqo1 nr2e3 nrl pcare pcdh15 pcyt1a pde6a pde6g pdgfb pdgfrb pdzd7 pigt pitpnm3
pnpla6 pnpla7 poc1b pomgnt1 pon2 ppargc1a ppp2r3c prdm13 prpf3 prpf31 prpf4 prpf6 prpf8 prps1 prps2 pten rab28 rax2 rbp3 rbp4 rcbtb1 rdh5 rdh8 reep6 rgr
rho rims2 rlbp1 rom1 rp1l1 rp2 rp9 rpe65 rpgr rpgrip1 rpgrip1l rs1 sag samd7 sdccag8 sema4a serpine1 sirt1 slc4a7 slc6a6 slc7a14 snrnp200 sod1 sod2 spata7
srsf10 stx3 svep1l tbc1d32 tead1 tfam timp1 timp2 timp3 tlcd3b tlr2 tlr3 tmem216 tmem67 topors tra2b trnt1 ttc8 ttll5 tub tulp1 tyr ubap1l unc119 ush1c
ush1g vegfa vegfb vldlr vwa8 wdr19 whrn XB990108 zfyve26 znf408 znf513

Disease: retinal degeneration
A retinal disease that is characterized by deterioration of the retina caused by the progressive and eventual death of the cells of the retina.
Identifier: DOID:8466
Synonyms: degeneration of retina; retina degeneration; retinal degenerations
Parent terms: is a retinal disease; is a eye degenerative disease
Child terms with annotated genes: Bietti crystalline corneoretinal dystrophy (2); infantile cerebellar-retinal degeneration (1); late-onset retinal degeneration (2); Senior-Loken syndrome 7 (1); Zeitz-Han retinal dystrophy (1); enhanced S-cone syndrome (2); hereditary spastic paraplegia 15 (1); Joubert syndrome 4 (4); Sveinsson chorioretinal atrophy (1); pigmented paravenous chorioretinal atrophy (1); snowflake vitreoretinal degeneration (1); retinitis pigmentosa (157); retinal drusen (4); macular degeneration (112); retinoschisis (2); fundus dystrophy (215); Choroideremia (1)
